Organism: Homo sapiens
Source: DISEASES (Jensen lab), knowledge channel; confidence from 1 to 5

Genes annotated directly (1):
- ZEB2 (zinc finger E-box binding homeobox 2): confidence 5, MedlinePlus

Term: Mowat-Wilson syndrome
A syndrome characterized by distinctive facial features, intellectual disability, delayed development, Hirschsprung disease and has material basis in de novo heterozygous mutation in the ZEB2 gene on chromosome 2q22.
Identifier: DOID:0060485
Synonyms: Hirschsprung disease mental retardation syndrome; microcephaly, mental retardation, and distinct facial featrues, with or without Hirschprung disease; microcephaly, mental retardation, and distinct facial features, with or without Hirschsprung disease; MOWS; ZEB2-RELATED CONDITION
Parent terms: is a autosomal dominant disease; is a Hirschsprung's disease; is a intellectual disability; is a microcephaly; is a syndrome; is a Facies
